iModulon: SG_5 iModulon
Species: Staphylococcus aureus USA300
Database: iModulonDB, dataset staph_precise165
Function: Single gene
Category: single_gene
Method: independent component analysis of an RNA expression compendium
Expression variance explained: 0.09%

Member genes:
- USA300HOU_RS15705
- USA300HOU_RS03220: hypothetical protein
- USA300HOU_RS05375: hypothetical protein
- USA300HOU_RS06610: hypothetical protein
- USA300HOU_RS07710: hypothetical protein
- USA300HOU_RS11920: hypothetical protein
- USA300HOU_RS13065: hypothetical protein
- USA300HOU_RS14240: hypothetical protein
